Organism: Xenopus laevis
Source: Alliance of Genome Resources disease annotations
Further genes annotated only to more specific terms: 1451
Evidence codes: IEA electronic annotation

Associated genes (11):
- fgf2.L (fibroblast growth factor 2 L homeolog): implicated via orthology, IEA based on FGF2 (Hsa)
- ephx1.L (epoxide hydrolase 1, microsomal (xenobiotic) L homeolog): implicated via orthology, IEA based on EPHX1 (Hsa)
- mmp13.S (matrix metallopeptidase 13 S homeolog): marker via orthology, IEA based on MMP13 (Hsa)
- enpp1.L (ectonucleotide pyrophosphatase/phosphodiesterase 1 L homeolog): marker via orthology, IEA based on ENPP1 (Hsa)
- ephx1.S (epoxide hydrolase 1, microsomal (xenobiotic) S homeolog): implicated via orthology, IEA based on EPHX1 (Hsa)
- brip1.L (BRCA1 interacting DNA helicase 1 L homeolog): implicated via orthology, IEA based on BRIP1 (Hsa)
- fgf2.S (fibroblast growth factor 2 S homeolog): implicated via orthology, IEA based on FGF2 (Hsa)
- pdgfd.L (platelet derived growth factor D L homeolog): implicated via orthology, IEA based on PDGFD (Hsa)
- pdgfd.S (platelet derived growth factor D S homeolog): implicated via orthology, IEA based on PDGFD (Hsa)
- aspn.S (asporin S homeolog): implicated via orthology, IEA based on ASPN (Hsa)
- aspn.L (asporin L homeolog): implicated via orthology, IEA based on ASPN (Hsa)

Disease: bone disease
A connective tissue disease that affects the structure or development of bone or causes an impairment of normal bone function.
Identifier: DOID:0080001
Synonyms: bone diseases; DISORDER OF BONE; skeletal disease; skeletal disorder
Parent terms: is a musculoskeletal system disease; is a connective tissue disease
Child terms with annotated genes: proximal symphalangism (4); bone benign neoplasm (31); spinal disease (455); neurodevelopmental disorder with hypotonia, language delay, and skeletal defects with or without seizures (2); bone remodeling disease (158); bone development disease (641); ischemic bone disease (29); bone structure disease (54); bone resorption disease (76); Catel Manzke syndrome (1); geroderma osteodysplasticum (2); paracoccidioidomycosis (8); primary hypertrophic osteoarthropathy (4); cystic echinococcosis (2); bone inflammation disease (493); arthropathy (485); Bone Malalignment (4); Metabolic Bone Diseases (100); Joint Dislocations (6); Bone Neoplasms (334); Infectious Bone Diseases (36); Endocrine Bone Diseases (49); Bone Cysts (8); visceral leishmaniasis (14); orbital disease (94)
